intracellular mRNA localization (GO:0008298)
Saccharomyces cerevisiae, YeastEnrichr library GO Biological Process 2018

Set type: genes annotated to a Gene Ontology biological process

Genes (22):
HEK2 SCP160 SAC3 THP1 SPT4 MYO4 TPM2 SHE4 BFR1 NUP60 RRP6 SUS1 SPT5 SHE2 LRP1 YJR084W LOC1 NAM7 PUF3 SHE3 SSD1 TPM1
